Organism: Homo sapiens
Source: Harmonizome dataset DrugBank Drug Targets
Set type: drug
Association: protein-drug associations by manual literature curation
Measurement: association by literature curation

Genes (8):
FABP7, GLTP, FABP1, GC, FABP3, PMP2, FABP4, ALB

Gene set: Oleic Acid
An octadec-9-enoic acid in which the double bond at C-9 has Z (cis) stereochemistry. (Chemical Entities of Biological Interest Ontology, CHEBI_16196)
Link: http://www.drugbank.ca/drugs/DB04224
